Organism: Homo sapiens
Source: Enrichr library GO Biological Process 2026
Set type: genes annotated to a Gene Ontology biological process
Resource: http://www.geneontology.org/

Genes (9):
MLIP, CAV3, SMAD4, RGS2, NOTCH1, P2RX4, MRGPRD, BMP10, GLRX3

Gene list: Negative Regulation of Muscle Hypertrophy (GO:0014741)
